microRNA set: Linoleic acid (LA) metabolism
Species: Homo sapiens
Database: miEAA, miRPathDB Reactome mature

microRNAs (1):
hsa-miR-192-5p
